Transcription factor: Lin9 (lin-9 DREAM MuvB core complex component)
Species: Mus musculus
Database: TransmiR v3, ChIP-seq

Level 1: binding at a predicted promoter (6):
mmu-mir-101c mmu-mir-3098 mmu-mir-706 mmu-mir-6902 mmu-mir-1970b mmu-mir-6345

Level 2: binding at a promoter supported by high-throughput data (28):
- mmu-mir-1306
- mmu-mir-130b
- mmu-mir-15b
- mmu-mir-16-2
- mmu-mir-1950
- mmu-mir-1951
- mmu-mir-1967
- mmu-mir-301a
- mmu-mir-301b
- mmu-mir-3084-1
- mmu-mir-3618
- mmu-mir-449a
- mmu-mir-449b
- mmu-mir-449c
- mmu-mir-5134
- mmu-mir-5622
- mmu-mir-6359
- mmu-mir-693
- mmu-mir-6960
- mmu-mir-6965
- mmu-mir-6967-1
- mmu-mir-6967-2
- mmu-mir-7003
- mmu-mir-7033
- mmu-mir-7049
- mmu-mir-7119
- mmu-mir-7674
- mmu-mir-7675
